Gene set: EVPL
Species: Homo sapiens
Database: Harmonizome dataset Pathway Commons Protein-Protein Interactions
Description: envoplakin.  (NCBI Entrez Gene Database, 2125)
Link: http://www.ncbi.nlm.nih.gov/gene/2125
Set type: interacting protein
Association: protein-protein associations from low-throughput or high-throughput protein-protein interaction data
Measurement: association by data aggregation

Genes (19):
UBC, SLC25A17, SPRR3, KRT14, LORICRIN, SPRR2A, DSP, KRT5, KRT10, RPL27, ACIN1, CSTA, KRT1, PLEKHA5, PPL, KRT2, PI3, PSORS1C2, IVL
